T30-Blood-Rna Consensus
Rattus norvegicus, Enrichr library MoTrPAC 2023

Set type: genes responding to endurance training in rat tissues
Resource: https://motrpac-data.org/

Genes (1561):
6430548M08Rikl AABR07002700.1 AABR07004269.3 AABR07005031.1 AABR07010649.1 AABR07010705.1 AABR07017902.1 AABR07021221.1 AABR07024203.2 AABR07024742.1 AABR07026424.1 AABR07028769.1 AABR07028795.1 AABR07028795.2 AABR07029198.1 AABR07029596.1 AABR07030544.1 AABR07031491.2 AABR07031666.1 AABR07032496.1 AABR07034362.2 AABR07035539.1 AABR07035818.1 AABR07037436.1 AABR07039307.1
AABR07041778.1 AABR07042903.1 AABR07043951.1 AABR07044711.1 AABR07047789.1 AABR07049574.1 AABR07049769.1 AABR07051583.1 AABR07052504.1 AABR07054189.1 AABR07054370.1 AABR07054490.1 AABR07057190.1 AABR07059171.1 AABR07059308.1 AABR07060487.1 AABR07065602.1 AABR07065895.1 AABR07070043.1 AABR07071891.2 AABR07072356.1 Aamp Abca4 Abcb10 Abcb4
Abcb6 Abcb9 Abcc4 Abhd14b Abhd4 Abtb1 AC118772.1 AC126641.1 AC134224.1 AC134224.2 AC135026.1 AC142181.1 Acap1 Dap Acer2 Acly Acot7 Acot8 Acp1 Acsl1 Acss1 Actg1 Actg1l1 Actr1a Adam15
Adamts10 Adamts14 Adck5 Add2 Add3 Adgra2 Adipor1 Adissp Adrm1 Aen Agap1 Agl Ago2 Agpat1 Ahsa1 Ahsp Akr7a3 Akt2 Akt3 Alad Alas2 Alb Aldh2 Aldoa Aldob
Alox12 Alox15 Amfr Anapc15 Ank1 Ankh Ankrd11 Ankrd44 Ankrd52 Ano10 Anp32e Anxa7 Ap2a2 Ap2b1 Ap2m1 Ap2s1 Ap3d1 Ap3s1 Ap4s1 Apeh Aph1b Apoe Apom Aqp1 Arel1
Arf1 Arf5 Arfgap1 Arhgap10 Arhgap21 Arhgap23 Arhgap5 Arhgap6 Arhgef1 Arhgef12 Arhgef37 Arid1b Arl2 Arl2bp Armc9 Arnt Arpc1a Arpc2 Arpp19 Art2b Art4 Asap1 Asb1 Asf1b Asns
Ass1 Atat1 Atf4 Atg2a Atg3 Atg4d Atl3 Atm Atosb Atox1 Atp1a3 Atp2a3 Atp2b1 Atp5f1b Atp5if1 Atp5me Atp5mf Atp5mg Atp5pb Atp5pd Atp5pf Atp5po Atp6v0a1 Atp6v0c Atp6v0d1
Atp6v0e1 Atp6v1f Atxn1l Aup1 Axin2 B2m Babam2 Bach1 Bag1 Bag6 Baiap3 Bbs7 Bcap31 Bcas2 Bckdk Bcl2l1 Bcl2l13 Bco1 Begain Best1 Bglap Bgn Birc5 Bles03 Blm
Bloc1s1 Bltp1 Blvra Blvrb Bmp2k Bnip3l Bod1l1 Bola3 Borcs7 Borcs8 Bpgm Bpifa6 Brd4 Bsdc1 Bsg Bst2 Btaf1 Btbd1 Btnl10 Bud31 Bysl C10h17orf99 C13h1orf116 C13h1orf226 C13h1orf53
C1r C20h6orf89 C2h1orf54 C3h15orf62 C4a C4b C5ar2 Ca11 Calcoco1 Cald1 Calm1 Calr Camsap1 Capn1 Capn2 Capn7 Capns1 Card19 Carhsp1 Cblb Cbx7 Ccdc28b Ccdc92 Cchcr1 Ccnd3
Ccndbp1 Ccnf Ccng1 Ccni Ccnt2 Ccnyl1 Ccpg1 Cd177 Cd19 Cd226 Cd36l1 Cd3g Cd47 Cd5 Cd52 Cd59b Cd6 Cd74 Cd79b Cd82 Cd8a Cd8b Cd9 Cdc20 Cdc25b
Cdc34 Cdc37 Cdc42 Cdc42ep4 Cdca3 Cdca8 Cdhr1 Cdk2ap1 Cdkl1 Cdkn3 Cdo1 Cdr2 Cdv3 Cebpb Celf1 Cenpb Cenpn Cenpu Cenpw Cep104 Cep295 Cep70 Cep83 Cep89 Cetn2
Cfap119 Cfap36 Cfap57 Cgrrf1 Chac2 Chchd10 Chchd3 Chd2 Chd3 Chmp2b Chmp3 Chmp4bl1 Chn1 Chordc1 Chp1 Chst12 Churc1 Cibar1 Ciita Cirsr Clec16a Clec1b Clec4a1 Clec4f Clic2
Clic4 Clip2 Clk4 Cln8 Clpb Clptm1 Clu Cmah Cmas Cmpk1 Cmpk2 Cnbp Cnih2 Cnot2 Cnppd1 Cnst Col11a2 Cops3 Cops9 Copz1 Coro1b Cox17 Cox4i1 Cox5a Cox5b
Cox6a1 Cox6b1 Cox6c Cox7a2-ps2 Cox7a2l Cox7b Cox8a Cpeb4 Cpsf1 Cracd Crat Cat Creg1 Cryba4 Csde1 Csf1r Csnk1d Csrp1 Cst3 Ctbp1 Ctla2a Ctnna1 Ctsb Ctsd Ctse Ctsh
Ctsz Cttn Cttnbp2nl Ctxn1 Cul4a Cux1 Cxcl10 Cxxc4 Cyb5r1 Cyb5r3 Cyc1 Cyp27a1 Cyp2e1 Dad1 Dapk2 Dapp1 Dazap2 Dcaf12 Dcaf6 Dctn2 Dctpp1 Dcun1d1 Ddb1 Ddi2 Ddx17
Ddx19b Ddx21 Ddx23 Ddx39b Dennd1a Dennd4a Dennd5a Depdc5 Dgka Dgkz Dhrs11 Dhx35 Dhx40 Dlgap4 Dlgap5 Dlst Dmtn Dmxl1 Dnaja4 Dnajb1 Dnajb12 Dnajb2 Dnajb6 Dnajc3 Dnajc8
Uox Dnhd1 Dnttip2 Dok1 Dok2 Dok3 Dok4 Dpf3 Dpm1 Drap1 Dstn Dus1l Dynll1 Dynlrb1 Dyrk1b Dyrk3 Ecm1 Edf1 Eef1a1 Eef1a1l1 Eef1d Eef1e1 Eef2 Eef2k Eeig1
Eepd1 Egln3 Ehd1 Eif1 Eif1-ps8 Eif2ak1 Eif2d Eif3h Eif3j Eif4e2 Eif4ebp1 Eif4ebp2 Eif4g3 Eif5 Eif5a Elk4 Ell Ell2 Eloa Elob Emb Emsy Endod1 Eno1 Enpp1
Epb41 Epb42 Ephx1 Epn1 Epor Eps15 Erich1 Ermap Erp44 Espl1 Etfb Etfbkmt Ets1 Evc2 Evi2a Evi2b Exosc5 F11r F13a1 F2rl2 F2rl3 F5 Fads1 Fads2 Fam117a
Fam168b Fam193b Fam20c Fam220a Fam222a Fam53b Fam89b Fau Fbxo42 Fbxo7 Fbxo8 Fbxw2 Fcer1g Fcer2 Fcgbp Fcgr2al1 Fcho1 Fcmr Fcnb Fech Fetub Fgl2 Fhdc1 Fis1 Fkbp11
Fkbp8 Fkbpl Fmc1 Fn3krp Fnbp4 Fntb Foxk1 Foxo3 Foxo4 Fth1 Ftl1 Ftl1l2 Furin Fxn Fyco1 Fzr1 G0s2 G6pc3 G6pd Gabarap Gabarapl1 Gabarapl2 Gabarapl3 Gabbr1 Gabrr2
Gadd45a Galnt10 Galnt2 Galnt6 Gas2l1 Gata1 Gatad2b Gbp2 Gch1 Gclm Gda Get3 Gfap Gfi1b Gfra3 Gga2 Gid4 Gimap4 Gimap5 Gimap6 Gimap7 Gimap8 Glo1 Glod5 Glrx2
Glrx5 Gltp Glul Gmpr Gna12 Gnai2 Gnas Gnaz Gnb2 Gng11 Gng5-ps3 Golga4 Gp1ba Gp1bb Gp5 Gp6 Gp9 Gpc4 Gpcpd1 Gpnmb Gpr155 Gpr4 Gps2 Gpx1 Gpx3
Gpx4 Gramd1a Grap Grap2 Grina Gsn Gsta4 Gstm3 Gstp1 Gtf3c2 Gtpbp1 Guk1 Gvin1 Gypc Gzma H2aj H2bc4 H3cl H3f3b H3f3c Haao Hadha Hadhb Hagh Haus4
Hba-a2 Hbb-b1 Hbb-bs Hbb-bt Hbbl1 HBQ1A Hbs1l Hdac5 Hdlbp Hectd4 Helb Hemgn Herpud2 Hexa Hgs Hhex Hint1 Hipk1 Hist3h2ba Hk1 Hm13 Hmbs Hmg20b Hmgcll1 Hnrnph1
Hnrnpul1 Hoxc4 Hpse Hras Hrg Hscb Hsp90aa1 Hsp90ab1 Hspa12b Hsph1 Hyi Hypk Ica1 Icam4 Ice1 Ifi27l2a Ifit1bl Ifitm3 Ifnar1 Ifrd2 Ift46 Ift57 Ikzf1 Il15ra Il21r
Il7r Ilk Ilrun Inhca Ino80 Ino80c Ino80e Inpp5b Ipo9 Iqgap3 Iqsec1 Irag1 Irak1 Irgm Isca1 Isca2 Iscu Isg15 Isg20 Itfg1 Itga11 Itga2b Itga6 Itgax Itgb3
Itih3 Itk Itm2b Itpr3 Itsn1 Jade2 Jazf1 Kcnab1 Kcns3 Kel Kiaa0232 Kif21b Kif2a Kif4a Kifap3 Kifc1 Klf1 Klf3 Klf4 Klhdc10 Klhdc2 Klhl25 Klhl42 Klrd1 Klrk1
Kmt2a Kmt5a Kpna1 Krabd3 Lamp1 Lamtor2 Laptm4b Large1 Larp1 Larp1bl Layn Ldb1 Ldha Lef1 Leng8 Lgals2 Lig4 Litaf Lmna LOC100360087 LOC100362384 LOC100362400 LOC100910650 LOC100911581 LOC100912564
LOC102550036 LOC103689947 LOC108351137 LOC120099457 LOC134481589 Lpar6 Lpcat3 Lpin2 Lrp10 Lrp4 Lrrc28 Lsm12 Luc7l3 Ly6c Ly6g6c Ly6g6f Ly9 Lyl1 Macf1 Maf1 Mak16 Maml2 Man1a1 Map1lc3a Map1lc3b
Map2k2 Map2k3 Map3k6 Marchf2 Marchf5 Marchf8 Mast2 Mat2a Matr3 Mau2 Max Maz Mbd2 Mcemp1 Mcrip1 Mea1 Med15 Med16 Med25 Memo1 Mepce Mertk Mff Mfsd12 Mgrn1
Mgst3 Mical2 Mical3 Micall2 Micu1 Mid2 Mims1 Mims2 Mindy2 Mink1 Mki67 Mknk1 Mknk2 Mkrn1 Mllt6 Mmp9 Mmrn1 Mob2 Morc4 Morf4l1 Mpg Mphosph8 Mpig6b Mpl Mpp2
Mprip Mpst Mrpl14 Mrpl27 Mrpl37 Mrps18c Ms4a4c Msrb1 E2f2 mt-Atp6 mt-Co1 Mt1a Mtg2 Mthfd2 Mtmr14 Mtmr3 Mtnap1 Muc20 Muc6 Mvp Mxd1 Mxi1 Mybl2 Myh9 Myl12a
Myl6 Myl9 Mylk Mylk2 Myo1d Myo1g Myo5c Naa38 Nadk2 Nap1l4 Napa Napsa Narf Natd1 Nbr1 Ncoa4 Ndufa1 Ndufa11 Ndufa12 Ndufa13 Ndufa3 Ndufa7 Ndufaf8 Ndufb10 Ndufb11
Ndufb2 Ndufb4 Ndufb8 Ndufb9 Ndufs6 Nedd4 Nedd4l Nedd8 Neil1 Nek2 Nek2l1 Nfam1 Nfatc3 Nfe2 Nfil3 Nfkb2 Nfkbib Nfyc Ngp Ninj1 Nipal1 Nlrc3 Nlrp12 Nmnat3 Npc2
Npm1 Npy Nrdc Nrg1 Nrgn Nrtn Nsd1 Nsmce2 Nt5c3a Nucb2 Nudt4 Numa1 Nup210 Nxt1 Oas1a Oasl Oaz1 Odc1 Ogdh Ogt Olfm1 Opn3 Optn Orc2 Ormdl3
Osbpl1a Oser1 Osgin1 Ost4 Otub2 Otud5 Ovol1 P2rx1 P2ry12 Pabpc1 Pabpc4 Pafah1b1 Paip2 Pam Paqr9 Parg Parp6 Parvb Patz1 Pcbp2 Pcgf3 Pck2 Pclo Pcmt1 Pcmtd1
Pcnp Pdap1 Pdcd11 Pdcd4 Pde2a Pde3b Pdk3 Pdlim1 Pdlim7 Pebp1 Pelp1 Per1 Pet100 Pf4 Pfn1 Phb1 Phf12 Phlpp2 Phospho1 Pi4k2b Pi4kb Pigq Pih1d1 Pilra Pim1
Pin4 Pink1 Pip5k1b Pkig Pklr Pkm Pkn2 Pla1a Pla2g2a Plcl2 Pld4 Plek Plek2 Plekha1 Plekha6 Plekhb1 Plekhj1 Plekho1 Plk4 Plp1 Pltp Pnisr Pnkd Pnn Pnpla2
Pnpla8 Poc1b Polr1e Ppat Ppbp Ppcdc Ppm1a Ppm1d Ppm1f Ppp1ca Ppp1cb Ppp1r12b Ppp1r12c Ppp1r13b Ppp1r15a Ppp2r5b Ppt2 Praf2 Prdx2 Prdx5 Prdx6 Prelid1 Prkaa1 Prkag1 Prkar1a
Prkch Prpf4b Prps2 Prpsap1 Prxl2a Psd2 Psenen Psma6 Psmb6 Psmb8 Psmd4 Psmd8 Psmd9 Psme4 Psmf1 Ptdss2 Ptgir Ptgs1 Ptms Ptov1 Ptp4a2 Ptpa Ptpn22 Ptprc Ptprj
Pttg1 Pttg1ip R3hdm1 R3hdm4 Rab10 Rab11a Rab1b-ps1 Rab29 Rab3il1 Rab3ip Rab43 Rab5c Rab6a Rab8b Rabepk Rac1 Rack1 Rad23a Rad52 Ralbp1 Raly Ranbp10 Ranbp2 Rapgef6 Rasa3
Rasgrp1 Rasl10a Rb1cc1 Rbm18 Rbm26 Rbm33 Rbm42 Rbms2 Rcsd1 Rec114 Reep2 Reep5 Relt Ret Retnlg Retreg1 Rexo2 Rffl RGD1561143 Rgs10 Rgs12 Rgs18 Rhd Rhog Riok3
Rmdn3 Rmnd5a Rnasek Rnaset2 Rnf10 Rnf103 Rnf11 Rnf123 Rnf126 Rnf144a Rnf187 Rnf19b Rnf5 Rnpc3 Rnpepl1 Rpap1 Rpia Rpl10 Rpl10a Rpl11 Rpl12 Rpl13 Rpl13a Rpl15 Rpl18a
Rpl21 Rpl22 Rpl24 Rpl26 Rpl27a Rpl27al3 Rpl28 Rpl29 Rpl30l2 Rpl31 Rpl31-ps12 Rpl32 Rpl35 Rpl35-ps8 Rpl36 Rpl37-ps5 Rpl37a Rpl37l1 Rpl38 Rpl4 Rpl41 Rpl7 Rpl7a Rplp0 Rplp1
Rplp2 Rplp2l2 Rpp25 Rps10 Rps10l1 Rps12 Rps12l1 Rps12l8 Rps14 Rps15 Rps16 Rps17 Rps19 Rps19l2 Rps2 Rps2-ps43 Rps2-ps6 Rps20 Rps20-ps12 Rps21-ps1 Rps23 Rps24 Rps24l7 Rps25 Rps27a
Rps29-ps15 Rps29-ps16 Rps3a Rps4x Rps4x-ps9 Rps6kb2 Rps7-ps23 Rps8 Rps9 Rpsa Rras Rras2 Rrm2 Rrs1 Rsad2 Rsrp1 RT1-A1 RT1-A2 RT1-Ba RT1-Bb RT1-CE10 RT1-CE16 RT1-CE5 RT1-CE7 RT1-Da
RT1-Db1 RT1-DOa RT1-S3 RT1-T24-3 RT1-T24-4 Rtf2 Rtn4 Rtp4 Rusf1 S100a11 S100a4 S1pr1 Sack1h Sacs Satb1 Sbf1 Scand1 Scart1 Scly Scml4 Sdc3 Sdcbp Sdf4 Sec13 Sec14l1
Sec14l2 Sec22b Sec61g Sec62 Selenbp1 Selenok Selplg Septin5 Serf2 Serinc2 Serinc3 Serpinb6a Setx Sf3b1 Psap Sfxn3 Sgta Sh3bgr Sh3bgrl3 Sh3bp4 Sh3glb1 Sh3yl1 Sidt2 Sik3 Sin3b
Sirt2 Ska1 Skap2 Slc11a2 Slc12a7 Slc14a1 Slc16a1 Slc16a10 Slc16a3 Slc18a2 Slc1a5 Slc20a1 Slc22a23 Slc23a2 Slc25a11 Slc25a20 Slc25a21 Slc25a37 Slc25a38 Slc25a39 Slc25a51 Slc26a8 Slc2a4 Slc38a5 Slc3a2
Ca1 Slc43a1 Slc45a4 Slc48a1 Slc4a1 Slc6a4 Slc6a9 Slc7a5 Smap1 Smg1 Smg5 Smim1 Smndc1 Smox Smpd1 Smpdl3b Smtn Snca Snrpd2 Snx3 Sod1 Sod2 Son Xdh Sort1
Sox6 Spag5 Specc1 Spef1 Spta1 Sptb Sqor Sqstm1 Srcin1 Srd5a1 Add1 Srrm2 Srsf2 Srsf6 Ssbp3 Ssh2 Ssr4 Ssu72 St3gal1 St3gal2 St3gal5 St7 Stat2 Stat6 Stfa2
Stim1 Stimate Stk40 Stmp1 Stom Stoml2 Stradb Stx11 Stx5 Stxbp1 Suds3 Dst Supt5h Svip Syf2 Syncrip Syne2 Syt5 Szt2 Tab2 Tacc1 Spr Taf10 Taf15 Tal1
Taldo1 Tango2 Tasor Tax1bp1 Tbc1d17 Tbcel Tcf19 Tcf7 Tcn2 Tcp11l1 Tctn1 Tdrd7 Tecpr1 Tecr Tent5c Tfdp2 Tfrc Tg Tgm2 Themis Thoc7 Thra Tigd2 Timm17b Timm23-ps8
Tinagl1 Tinf2 Tk1 Tkt Tle5 Tln1 Tmbim4 Tmbim6 Tmc6 Tmcc2 Tmem127 Tmem128 Tmem131 Tmem134 Tmem138 Tmem140 Tmem144 Tmem14c Tmem183a Tmem184a Tmem222 Tmem256 Tmem63b Tmem86b Tmf1
Tmie Tmod1 Tmsb4x Tnfrsf13c Tnfrsf14 Tnk2 Tnks2 Tnpo2 Tnrc6b Tom1l1 Top1 Tpcn1 Tpd52l1 Tpgs2 Tpi1 Tpm1 Tpm3 Tpm4 Tprg1l Tpt1 Tpt1l3 Tpx2 Traf3ip3 Trak2 Trem3
Treml1 Trex1 Triap1 Trib2 Trim21 Trim58 Trir Trmt112 Trpc4ap Trrap Tsc1 Tsc22d1 Tsg101 Tsn Tspan17 Tspan33 Tspan5 Tspo Tspyl1 Ttc27 Ttyh3 Tuba1a Tuba1b Tuba4a Tubb1
Tubb2a Tubb4b Tusc2 Txk Txn1 Txn2 Tyro3 Tyrobp Uba52 Uba7 Ubac1 Ubald2 Ubash3b Ubc Ube2b Ube2c Ube2d3 Ube2h Ube2j1 Ube2l3 Ube2l6 Ube2m Ube2o Ube2r2 Ube2s
Ube2v1l1 Ube3a Ube3b Ubl4a Ubl7 Ubqln4 Ubxn11 Ubxn2a Ubxn6 Uhmk1 Unc93b1 Upf3a Uqcrc1 Uqcrh Uqcrq Urah Urod Use1 Usf3 Usp15 Usp24 Usp28 Usp34 Usp4 Usp40
Usp46 Utrn Vamp3 Vbp1 Vcf1 Vdac3 Vipr2 Vopp1 Vps28 Vrk2 Vwa8 Vwf Wasf2 Wbp1 Wbp2 Wdr26 Wdr45 Wdtc1 Wipi1 Wipi2 Wnk1 Wwp2 Xpo7 Ybx2 Ybx3
Yeats2 Yipf3 Yod1 Ypel3 Ypel4 Ypel5 Ythdf3 Ywhah Ywhaz Zc3h11a Zc3h12d Zc3h7a Zc3hav1 Zdhhc14 Zdhhc18 Zdhhc4 Zer1 Zfand3 Zfand5 Zfand6 Zfp106 Zfp110 Zfp142 Zfp180 Zfp266
Zfp275 Zfp524 Zfpm1 Zmym6 Zmynd8 Znfx1 Znhit1 Znrf2 Zscan26 Zyx
